Factor: Act5C (Actin 5C)
Organism: Drosophila melanogaster
Source: ChIP-Atlas target genes
Method: ChIP-seq peaks within 1 kb of the transcription start site, averaged over public experiments; at most 1,000 genes are listed

Genes ranked by mean peak score (1000):
ORY tun CG8249 CG33170 CG33169 Nepl8 sowah unc CG15445 Septin4 CG4678 CG43886 santa-maria RabGGTa Dpm3 CG3808 RFeSP nudC CG9674 zpg Rexo5 CG4476 CG6073 wake loco
CG6966 RasGAP1 eIF4E1 CG34130 oc Ssadh CG18011 unc-4 raskol TER94 mtgo vg pigs snRNP-U1-70K ASPP CG14990 dachs CheA29a jumu Ip6k jar COX7AL2 dikar CG15025 SNF4Agamma
CD98hc Ulp1 Tm1 CG2017 Sirup CG7227 ssp3 CG3358 Hacd2 pzg CG12974 LysB rno mri mRpL53 CG33155 AGO1 Tlk CG3009 CG18766 Kdm2 RapGAP1 CG32301 mTTF Nsf2
toy Srrm1 Pym CG5646 Sesn CG46429 mod(mdg4) Mapmodulin grn scny Ste12DOR CG1354 CG8435 Uba1 eyg HmgD ben Ufd1 NaPi-III btd Gbeta13F otp nsl1 Acyp2 trh
Cpr Cortactin Ubi-p63E CG4049 CG3253 brat CG11151 Sil1 CG11737 CG4174 CG13380 AnxB9 wcy CG4949 Os-C Der-1 sdt Hml Sox21b ph-d step CG1416 egl CG13560 Sxl
rut csw porin SmydA-3 CG6656 atl Wsck Not1 Nt5c ph-p p47 CG12702 wapl InR Galphai Snx27 hng2 CG9839 CG31729 Hsp26 polo CG34199 CG16868 Hsp70Ba RpL23A
Cbl mts Rack1 stl CycB CG8204 CG33777 dup SRPK Fhos Ythdc1 CG12010 bcd Gp150 psq CG8173 Polr1E CrebB c(3)G brv3 Pi4KIIIalpha nej mge Gdap2 CG8950
Mov10 CSN7 CG5608 CG4461 Df31 tej Rh5 bin3 Plc21C CG9175 Fbl6 CG13917 dac CG3407 inv ush Pi3K68D CG13077 l(3)psg2 CG8675 Mnr CG17141 zf30C Idh His4:CG33909
His4:CG33905 His4:CG33903 His4:CG33901 His4:CG33889 His4:CG33887 His4:CG33885 His4:CG33883 His4:CG31611 His3:CG33866 His3:CG33863 His3:CG33860 His3:CG33857 His3:CG33854 His3:CG33851 His3:CG33848 His3:CG33845 His3:CG33842 His3:CG33839 His3:CG33836 His3:CG33833 His3:CG33815 His3:CG33812 His3:CG33809 His3:CG33806 His3:CG33803
His3:CG31613 U3-55K tna sob Atox1 DnaJ-1 opa Pex1 Lim1 Hsp27 Ccz1 BNIP3 mid cyst RpS29 GlcAT-S ftz-f1 CG42446 CG17931 bi tef His3:CG33830 His3:CG33827 His3:CG33824 His3:CG33821
His3:CG33818 Hrs Lac CG9331 emc Jasper CG15528 CkIalpha nanos CG11779 tko jing PIG-H CG3164 CG9875 CG3500 CG8366 CG1142 Ets97D trx sli AMPdeam glu ChLD3 Vha16-5
CG12299 inc CG14795 Vha13 Nup58 fray CG7694 Gug CG6983 cib H15 bdg alc CG8788 CG44286 RhoGAP18B kuz B4 eIF4G2 CG33111 LanB2 TfIIA-S CG17249 Bro aux
ND-15 Diedel CG2310 P5CDh1 CG14563 su(w[a]) jagn CG31516 cad Svil Akt dl CG43121 Sar1 Rtnl1 Tsp42Ea CG30159 Socs16D GstS1 eIF5B armi Cht2 CG8001 CG46463 E5
Vsx2 yki Gpat4 Mat1 jvl eff Obp93a Ice2 lawc CG8834 CG8520 mfr Tsp66E Dronc CG6685 CG6785 CG6770 shps nocte shtd fwd CG6299 CG6294 mad2 mRpL11
HtrA2 Hsp68 Spc105R dmpd Meltrin Fmr1 CG3847 toc CG11398 Doa Fbxl4 Dus2 CG3764 crol Lasp Dab CG43954 betaCOP Ero1L CG6340 Eip75B CG9630 CG13306 kst Drsl6
CG10600 CG10418 CG2924 DNAlig3 Jupiter CG14710 RpL30 Hers bun Lnk tok Tfb5 CG31917 CG13630 mys fs(1)h Snoo bel Pvf1 drm Tie spz shn Hnf4 FucT6
CG34253 CG7231 feo CG5916 Mic26-27 CG1896 Tbca Arp2 glec en CG4502 Cyp1 Clamp sdk Atpalpha TAF1C-like MESK2 Tbc1d8-9 CG32436 ro T48 Kpc1 CG42542 Unc-115a CG42747
r-l dmrt93B Tpst CG46311 Ziz RpL22 Ggt-1 ck LpR2 heph CG2003 CG9921 fs(1)N DAAM Orc2 Kots tant ND-B14.5B Jon65Ai CG10947 Mgat1 CG43308 lectin-22C Su(dx) N
CG4853 Cpsf160 Asx RpS4 Scsalpha1 OstDelta CG14488 CG17065 Psc mRpS26 CG13698 Drsl1 CG11353 CSN6 pigeon gammaTub37C Gip Cks30A ast S CG11034 nub mor Jra Hel89B
CG8611 CG3520 unk Obp28a unc-5 CG11030 caup CG3168 Exn CG32473 tay CG42788 CG10874 Sec61gamma CG12237 Cog8 Prx2 egg Lcp9 CG3594 mub Pli CG11178 ewg Fkbp12
AANATL4 dco Wdr62 RNASEK MFS10 spirit CG12065 Tsp42Ee Tsp42Ed fax Serinc CG6000 RpL7 Ripalpha RpS15Aa CG15747 Nedd4 Rala SK Git Elp2 kdn CG31493 Mtmr6 CG33632
esc TM4SF Glyp CG4259 Vps28 Ts eas CG13096 Trf2 SrpRalpha CYLD mgl l(1)G0320 UbcE2H RpS28b E(bx) retn Unc-76 CG16903 GstE12 bs cnc CG5510 mRpL1 CG9626
CG11883 Dek dor cindr Galk CG5068 Mtpalpha Npc2a Got2 shot CG43711 E(Pc) Smg5 yps Eb1 E2f1 Pex19 Frl CG13484 trio tai CG9205 CG18528 CG32264 grh
Orc1 neur coro hang Vsx1 AnxB11 RpL37-1 RpL37A spri Alg9 smash Shab ome CycB3 CG32486 Nrg CAP CG8064 CG14312 Abl CG14414 Sos CG16888 CheB93b Hydr2 Mhcl
Pde11 eIF4A cno Pdi CG9896 xmas baz CG11686 Ace CG32772 FBXO11 Cont tara siz nrv2 CG10581 PAN3 Hsp70Ab Hsp70Aa CG33203 gus CG11964 promL TRAM CG31688
CG12121 osa Ance Shawn Prtl99C Atg16 Gmap mthl14 MFS16 CG34203 UQCR-Q TTLL15 CG14693 eIF3d1 Act5C cyp33 CG34194 Myd88 MCU Baldspot hppy mbt eIF3f1 CG15160 Hr39
CG31626 CG4627 CG31100 CG11980 AQP Oda hth Oamb Drp1 CG10555 DCTN5-p25 CG32537 CG32536 Ptp10D Cul5 Bicra CG42238 CG31886 p CG8036 His3.3B ZnT63C CG14968 RpL24 CG30195
CG2852 P5cr-2 CG5823 Vps33B Fur1 Scsalpha2 RpS21 HIP-R Dys CG3104 CG3036 Nct CG7006 hoip Reg-2 Pka-C1 rgn CG15097 CG15082 Men-b CG6051 Tmem18 Pdk1 DUBAI Sema2a
CG12236 CG3566 CG7920 Syp Gint3 CG42306 Shmt CG3726 IP3K1 CG6040 KrT95D Gga CG13192 MESR6 Ald1 bbg nemy GstD1 CG42814 CG42813 nclb CG30016 CG30015 CG45218 tinc
Alg1 CDase pbl Pvr CG8281 CG3548 Remo ATPsynF stx ras CG14966 CG11788 CG10444 SCaMC Hira ecd CG9018 CG2865 CG13806 CG10321 ACXD CG33229 RpL41 NaCP60E Spt-I
GLaz mam CG31637 CG31457 GstT2 CG8230 apt CG12219 CG34033 CG1648 Btk Set2 CG1998 Spn Nuak Ptx1 CG42674 cic CG16957 Itgbn Thor CG17746 CG6154 CG34325 CG32572
CG6999 CCT2 CG31974 CG11454 Nacalpha ken Gli CG11396 Or9a Neb-cGP hiw ND-B18 DPCoAC CG5180 goe HSPC300 CG3163 CG31279 robo2 lola Capr Treh Ogdh CG8861 eIF2Bepsilon
Ocrl Upf2 CG1571 CG11444 Pits Fas2 Vm34Ca cbt Mettl3 HemK1 CLIP-190 Crtc RpL23 CG13531 ScsbetaA CG4896 CG2224 Gbeta76C CG8765 CG4822 pkaap crp RpS30 CG3631 Fis1
Gdh Mpcp2 CG43246 CG2519 CG42592 Myo31DF CG6094 CG10365 Lrch Socs36E CG17681 Atxn7 Top2 CG10026 Ubc6 Axs edl Hrb87F B52 CG9171 RhoGEF3 CG7987 RtcB Ptpmeg2 pHCl-1
msi MAN1 Chi Pka-R2 CG12128 kek4 CG9902 RpL15 dah Sf3a1 Irc CG43066 yem rumi Usp12-46 IntS8 Ctl2 CG7029 CG42354 CycA CG17528 mRpL47 Kdm3 CG8176 D19B
CG43293 Lpin Sec61alpha Daxx nrv1 CG5455 Sfxn1-3 PhKgamma TBC1D5 Indy alphaSnap CG43658 CG1637 CG15517 Khc-73 CG3626 CG10165 Uck CG34290 vari EcR CG42806 egh CG11007 Nipsnap
CG32409 CG42514 imd Dp1 rho-4 CG42445 Elp6 lectin-28C drongo Dic1 CG6621 Mfe2 His2B:CG33904 His2B:CG33898 His2B:CG33896 His2B:CG33894 His2B:CG33892 His2B:CG33890 Su(var)2-HP2 Sec61beta RpS23 Chd64 Hipk RhoGAPp190 CG5114
Boh2 Lmpt Cdc14 LanB1 Cyt-c-p CG12290 RpL32 CG7943 eEF1alpha1 ogre Dyrk2 Sry-delta Rpp20 COX6B CG33932 CG18809 Tl Su(z)2 stai mthl2 TM9SF3 CG13367 CG6700 Rubicon PIG-Wb
Gk2 Rm62 ENGase alpha-Est10 Pdk Src64B HDAC1 SmD3 ey CG42340 CG3918 cpb Nrt alphaTub84B Tailor CG5273 Rilpl BEAF-32 Nuf2 CG5112 trbd dmt Cam CG12123 Tsp96F
Tsp42Ef SppL lute cact mats RYBP Nop56 Eh Cdc6 pico SKIP gek enok Traf4 rt tsr sei obe Trissin PpV Pde9 Myo61F Dlg5 CG4970
